Organism: Homo sapiens
Source: Harmonizome dataset Reactome Pathways 2024
Set type: pathway
Association: protein-pathway associations from curated pathways
Measurement: association by literature curation

Genes (42):
- SCRIB (scribble planar cell polarity protein)
- ARHGAP35 (Rho GTPase activating protein 35)
- CKAP4 (cytoskeleton associated protein 4)
- FLOT2 (flotillin 2)
- CAV1 (caveolin 1)
- ARHGAP5 (Rho GTPase activating protein 5)
- PKP4 (plakophilin 4)
- UBXN11 (UBX domain protein 11)
- RBMX (RNA binding motif protein X-linked)
- NISCH (nischarin)
- DSG1 (desmoglein 1)
- PIK3R2 (phosphoinositide-3-kinase regulatory subunit 2)
- VANGL1 (VANGL planar cell polarity protein 1)
- CCDC88A (coiled-coil and HOOK domain protein 88A)
- LEMD3 (LEM domain containing 3)
- KTN1 (kinectin 1)
- DDX4 (DEAD-box helicase 4)
- DSP (desmoplakin)
- RND3 (Rho family GTPase 3)
- TNFAIP1 (TNF alpha induced protein 1)
- SEMA4F (ssemaphorin 4F)
- PICALM (phosphatidylinositol binding clathrin assembly protein)
- TXNL1 (thioredoxin like 1)
- PIK3R1 (phosphoinositide-3-kinase regulatory subunit 1)
- PTPN13 (protein tyrosine phosphatase non-receptor type 13)
- DLG5 (discs large MAGUK scaffold protein 5)
- ANKRD26 (ankyrin repeat domain 26)
- VANGL2 (VANGL planar cell polarity protein 2)
- EPHA2 (EPH receptor A2)
- CPD (carboxypeptidase D)
- TMOD3 (tropomodulin 3)
- DST (dystonin)
- ARHGAP21 (Rho GTPase activating protein 21)
- SACK1B (scaffolding CK1 anchoring protein B)
- DEPDC1B (DEP domain containing 1B)
- CKB (creatine kinase B)
- ROCK1 (Rho associated coiled-coil containing protein kinase 1)
- KCTD13 (potassium channel tetramerization domain containing 13)
- PLEKHG5 (pleckstrin homology and RhoGEF domain containing G5)
- RASAL2 (RAS protein activator like 2)
- MUC13 (mucin 13, cell surface associated)
- WDR6 (WD repeat domain 6)

Set: RND3 GTPase cycle
Link: https://reactome.org/PathwayBrowser/#/R-HSA-9696264
